Relations of Homo sapiens PPIL2 in curated interaction databases, through Pathway Commons

PPIL2 interacts with ACE2 (BioGRID) [PMID 37499664]; APBA1 (BioGRID) [PMID 33961781]; APP (BioGRID) [PMID 21832049]; ARMC7 (IntAct) [PMID 33509932]; BAIAP2 (IntAct/BioGRID) [PMID 26496610]; BSG (BioGRID/HPRD) [PMID 15946952]; BUD13 (IntAct) [PMID 33509932]; CALM1 (BioGRID) [PMID 15840729]; CALM2 (BioGRID) [PMID 15840729]; CALM3 (BioGRID) [PMID 15840729]; CBX3 (BioGRID) [PMID 34079125]; CCNF (BioGRID) [PMID 33729478]; CDC34 (BioGRID) [PMID 29564676]; CDC5L (IntAct/BioGRID) [PMID 29395067, 33509932]; CDK8 (IntAct/BioGRID) [PMID 29568061]; CENPA (BioGRID) [PMID 34079125]; CIAO2A (BioGRID) [PMID 33961781]; COIL (BioGRID) [PMID 34079125]; CRIPT (IntAct) [PMID 33509932]; CRNKL1 (IntAct/HPRD) [PMID 15189447, 33509932]; CUL4B (BioGRID) [PMID 33961781]; CWC15 (IntAct) [PMID 33509932]; CWC22 (IntAct) [PMID 33509932]; CWC27 (IntAct) [PMID 33509932]; DCAF10 (BioGRID) [PMID 33961781].
PPIL2 interacts with DDA1 (BioGRID) [PMID 37689310]; DDX23 (BioGRID) [PMID 34079125]; DHX16 (IntAct) [PMID 33509932]; DHX8 (BioGRID) [PMID 34079125]; EFTUD2 (IntAct) [PMID 33509932]; ELAVL1 (BioGRID) [PMID 29395067]; EP300 (BioGRID) [PMID 33742100]; EVA1B (BioGRID) [PMID 33961781]; FGL1 (IntAct/BioGRID) [PMID 26186194, 28514442, 33961781]; FHIP1B (IntAct) [PMID 34882091]; FKBP6 (IntAct/BioGRID) [PMID 26186194, 28514442, 33961781]; GPKOW (IntAct) [PMID 33509932]; H2BC10 (IntAct/BioGRID) [PMID 25281560, 34079125]; H2BC4 (IntAct/BioGRID) [PMID 25281560, 34079125]; H2BC6 (IntAct/BioGRID) [PMID 25281560, 34079125]; H2BC7 (IntAct/BioGRID) [PMID 25281560, 34079125]; H2BC8 (IntAct/BioGRID) [PMID 25281560, 34079125]; H3-3A (BioGRID) [PMID 36089195]; H3-3B (BioGRID) [PMID 36089195]; H3C1 (IntAct/BioGRID) [PMID 29568061]; H3C10 (IntAct/BioGRID) [PMID 29568061]; H3C11 (IntAct/BioGRID) [PMID 29568061]; H3C12 (IntAct/BioGRID) [PMID 29568061]; H3C2 (IntAct/BioGRID) [PMID 29568061]; H3C3 (IntAct/BioGRID) [PMID 29568061].
PPIL2 interacts with H3C4 (IntAct/BioGRID) [PMID 29568061]; H3C6 (IntAct/BioGRID) [PMID 29568061]; H3C7 (IntAct/BioGRID) [PMID 29568061]; H3C8 (IntAct/BioGRID) [PMID 29568061]; HIF1AN (BioGRID) [PMID 26972000]; HNF4A (BIND) [PMID 14988562]; HSP90AA1 (BioGRID/HPRD) [PMID 15189447]; KANSL2 (IntAct/BioGRID) [PMID 26496610]; KIF14 (BioGRID) [PMID 31586073]; KLC2 (IntAct/BioGRID) [PMID 26496610]; KLC3 (IntAct/BioGRID) [PMID 26496610]; LMBR1L (BioGRID) [PMID 31073040]; LMNA (IntAct/BioGRID) [PMID 29568061, 34079125]; LMNB1 (BioGRID) [PMID 34079125]; MAPK14 (IntAct/BioGRID) [PMID 26186194, 28514442, 33961781]; MAX (BIND) [PMID 12808131]; MYC (BioGRID) [PMID 30415952, 36424410]; NAGK (IntAct/BioGRID) [PMID 28514442, 33961781]; NTRK1 (BioGRID) [PMID 25921289]; PDGFRA (IntAct/BioGRID) [PMID 26496610]; PHF5A (IntAct) [PMID 33509932]; PIM2 (IntAct/BioGRID) [PMID 26496610]; PLEKHA4 (BioGRID) [PMID 31091453]; PLK1 (BioGRID) [PMID 36092721]; PLRG1 (IntAct) [PMID 33509932].
PPIL2 interacts with PML (BioGRID) [PMID 34795231]; POLR1G (BioGRID) [PMID 34079125]; PPIE (BioGRID) [PMID 27684187]; PRCC (IntAct/BioGRID) [PMID 22365833]; PRPF8 (IntAct/BioGRID) [PMID 28515276, 33509932]; RBBP5 (BioGRID) [PMID 37689310]; RBBP8 (BioGRID) [PMID 36092721]; RBM48 (IntAct) [PMID 33509932]; RBMX2 (IntAct) [PMID 33509932]; RNF113A (IntAct) [PMID 33509932]; RPL31 (BioGRID) [PMID 34079125]; SCNM1 (IntAct) [PMID 33509932]; SF3B1 (IntAct) [PMID 33509932]; SF3B2 (IntAct) [PMID 33509932]; SF3B3 (IntAct) [PMID 33509932]; SF3B4 (IntAct) [PMID 33509932]; SF3B5 (IntAct) [PMID 33509932]; SF3B6 (IntAct) [PMID 33509932]; SLX4 (BioGRID) [PMID 37071664]; SMAD3 (IntAct/BioGRID) [PMID 26496610]; SNAI1 (BioGRID) [PMID 29352246]; SNIP1 (IntAct) [PMID 33509932]; SNRNP200 (IntAct) [PMID 33509932]; SNRNP40 (IntAct/BioGRID) [PMID 33509932, 37689310]; SNRPB (IntAct/BioGRID) [PMID 33509932, 35271311].
PPIL2 interacts with SNRPD1 (IntAct) [PMID 33509932]; SNRPD2 (IntAct) [PMID 33509932]; SNRPD3 (IntAct) [PMID 33509932]; SNRPE (IntAct) [PMID 33509932]; SNRPF (IntAct) [PMID 33509932]; SNRPG (IntAct) [PMID 33509932]; SNW1 (IntAct) [PMID 33509932]; SNX27 (BioGRID) [PMID 34315543]; SOX5 (IntAct/BioGRID) [PMID 35140242]; SOX6 (IntAct/BioGRID) [PMID 35140242]; SRRM1 (IntAct) [PMID 33509932]; SRRM2 (IntAct) [PMID 33509932]; STAU1 (BioGRID) [PMID 36232890]; TERF2IP (BioGRID) [PMID 34079125]; TLE3 (BioGRID) [PMID 37689310]; TNIP1 (BioGRID) [PMID 36898370]; TRIM23 (IntAct/BioGRID) [PMID 25416956]; UBE2O (BioGRID) [PMID 36273042]; VPS26B (IntAct/BioGRID) [PMID 26496610]; XRCC6 (BioGRID) [PMID 30585729]; YTHDC1 (BioGRID) [PMID 34048709]; YWHAH (IntAct/BioGRID) [PMID 28514442, 33961781]; ZNF330 (BioGRID) [PMID 34079125]; ZNF830 (IntAct/BioGRID) [PMID 22365833, 26627737, 28514442, 36092721]; ZRANB1 (BioGRID) [PMID 35944360].
PPIL2 is in a complex with ACIN1 (CORUM) [PMID 12226669]; ALYREF (CORUM) [PMID 12226669]; AQR (CORUM) [PMID 12226669]; BCAS2 (CORUM) [PMID 12226669]; BUD13 (CORUM) [PMID 12226669]; BUD31 (CORUM) [PMID 12226669]; CACTIN (CORUM) [PMID 12226669]; CD2BP2 (CORUM) [PMID 12226669]; CDC40 (CORUM) [PMID 12226669]; CDC5L (CORUM) [PMID 12226669]; CDK12 (CORUM) [PMID 12226669]; CFAP20 (CORUM) [PMID 12226669]; CIRBP (CORUM) [PMID 12226669]; CPSF6 (CORUM) [PMID 12226669]; CRNKL1 (CORUM) [PMID 12226669]; CTNNBL1 (CORUM) [PMID 12226669]; CWC15 (CORUM) [PMID 12226669]; CWC22 (CORUM) [PMID 12226669]; DDX17 (CORUM) [PMID 12226669]; DDX23 (CORUM) [PMID 12226669]; DDX39B (CORUM) [PMID 12226669]; DDX3X (CORUM) [PMID 12226669]; DDX41 (CORUM) [PMID 12226669]; DDX46 (CORUM) [PMID 12226669]; DDX5 (CORUM) [PMID 12226669].
PPIL2 is in a complex with DHX15 (CORUM) [PMID 12226669]; DHX16 (CORUM) [PMID 12226669]; DHX38 (CORUM) [PMID 12226669]; DHX8 (CORUM) [PMID 12226669]; DHX9 (CORUM) [PMID 12226669]; DNAJC8 (CORUM) [PMID 12226669]; EFTUD2 (CORUM) [PMID 12226669]; EIF4A3 (CORUM) [PMID 12226669]; ESS2 (CORUM) [PMID 12226669]; HTATSF1 (CORUM) [PMID 12226669]; IGF2BP3 (CORUM) [PMID 12226669]; IK (CORUM) [PMID 12226669]; ISY1 (CORUM) [PMID 12226669]; LSM2 (CORUM) [PMID 12226669]; LSM3 (CORUM) [PMID 12226669]; LSM4 (CORUM) [PMID 12226669]; LSM6 (CORUM) [PMID 12226669]; LSM7 (CORUM) [PMID 12226669]; LUC7L3 (CORUM) [PMID 12226669]; MAGOH (CORUM) [PMID 12226669]; MFAP1 (CORUM) [PMID 12226669]; MOV10 (CORUM) [PMID 12226669]; MTREX (CORUM) [PMID 12226669]; NCBP1 (CORUM) [PMID 12226669]; NCBP2 (CORUM) [PMID 12226669].
PPIL2 is in a complex with NUDT21 (CORUM) [PMID 12226669]; PABPC1 (CORUM) [PMID 12226669]; PAXBP1 (CORUM) [PMID 12226669]; PLRG1 (CORUM) [PMID 12226669]; PPIE (CORUM) [PMID 12226669]; PPIH (CORUM) [PMID 12226669]; PPIL1 (CORUM) [PMID 12226669]; PPIL3 (CORUM) [PMID 12226669]; PPM1G (CORUM) [PMID 12226669]; PPWD1 (CORUM) [PMID 12226669]; PRP4K (CORUM) [PMID 12226669]; PRPF18 (CORUM) [PMID 12226669]; PRPF19 (CORUM) [PMID 12226669]; PRPF3 (CORUM) [PMID 12226669]; PRPF31 (CORUM) [PMID 12226669]; PRPF4 (CORUM) [PMID 12226669]; PRPF40A (CORUM) [PMID 12226669]; PRPF6 (CORUM) [PMID 12226669]; PRPF8 (CORUM) [PMID 12226669]; PUF60 (CORUM) [PMID 12226669]; RBM15 (CORUM) [PMID 12226669]; RBM17 (CORUM) [PMID 12226669]; RBM22 (CORUM) [PMID 12226669]; RBM25 (CORUM) [PMID 12226669]; RBM39 (CORUM) [PMID 12226669].
PPIL2 is in a complex with RBM8A (CORUM) [PMID 12226669]; RNPS1 (CORUM) [PMID 12226669]; SART1 (CORUM) [PMID 12226669]; SF1 (CORUM) [PMID 12226669]; SF3A1 (CORUM) [PMID 12226669]; SF3A2 (CORUM) [PMID 12226669]; SF3A3 (CORUM) [PMID 12226669]; SF3B1 (CORUM) [PMID 12226669]; SF3B2 (CORUM) [PMID 12226669]; SF3B3 (CORUM) [PMID 12226669]; SF3B4 (CORUM) [PMID 12226669]; SF3B6 (CORUM) [PMID 12226669]; SLU7 (CORUM) [PMID 12226669]; SMNDC1 (CORUM) [PMID 12226669]; SMU1 (CORUM) [PMID 12226669]; SNRNP200 (CORUM) [PMID 12226669]; SNRNP27 (CORUM) [PMID 12226669]; SNRNP40 (CORUM) [PMID 12226669]; SNRNP70 (CORUM) [PMID 12226669]; SNRPA (CORUM) [PMID 12226669]; SNRPA1 (CORUM) [PMID 12226669]; SNRPB (CORUM) [PMID 12226669]; SNRPB2 (CORUM) [PMID 12226669]; SNRPC (CORUM) [PMID 12226669]; SNRPD1 (CORUM) [PMID 12226669].
PPIL2 is in a complex with SNRPD2 (CORUM) [PMID 12226669]; SNRPD3 (CORUM) [PMID 12226669]; SNRPE (CORUM) [PMID 12226669]; SNRPF (CORUM) [PMID 12226669]; SNRPG (CORUM) [PMID 12226669]; SNU13 (CORUM) [PMID 12226669]; SNW1 (CORUM) [PMID 12226669]; SPEN (CORUM) [PMID 12226669]; SRRM1 (CORUM) [PMID 12226669]; SRRM2 (CORUM) [PMID 12226669]; SRRT (CORUM) [PMID 12226669]; SRSF1 (CORUM) [PMID 12226669]; SRSF11 (CORUM) [PMID 12226669]; SRSF2 (CORUM) [PMID 12226669]; SRSF3 (CORUM) [PMID 12226669]; SRSF4 (CORUM) [PMID 12226669]; SRSF5 (CORUM) [PMID 12226669]; SRSF6 (CORUM) [PMID 12226669]; SRSF7 (CORUM) [PMID 12226669]; SRSF9 (CORUM) [PMID 12226669]; SYF2 (CORUM) [PMID 12226669]; TCERG1 (CORUM) [PMID 12226669]; TFIP11 (CORUM) [PMID 12226669]; THOC1 (CORUM) [PMID 12226669]; THOC2 (CORUM) [PMID 12226669].
PPIL2 is in a complex with THOC3 (CORUM) [PMID 12226669]; THOC5 (CORUM) [PMID 12226669]; THOC6 (CORUM) [PMID 12226669]; THOC7 (CORUM) [PMID 12226669]; TRA2B (CORUM) [PMID 12226669]; TRIR (CORUM) [PMID 12226669]; TXNL4A (CORUM) [PMID 12226669]; U2AF1 (CORUM) [PMID 12226669]; U2AF2 (CORUM) [PMID 12226669]; U2SURP (CORUM) [PMID 12226669]; USP39 (CORUM) [PMID 12226669]; VIRMA (CORUM) [PMID 12226669]; WBP11 (CORUM) [PMID 12226669]; WTAP (CORUM) [PMID 12226669]; XAB2 (CORUM) [PMID 12226669]; ZNF207 (CORUM) [PMID 12226669].